# ABAT

Organism: Homo sapiens
Source: miEAA, NPInter mature

microRNAs (20):
- hsa-miR-297
- hsa-miR-33a-3p
- hsa-miR-182-3p
- hsa-miR-616-3p
- hsa-miR-548t-5p
- hsa-miR-618
- hsa-miR-425-3p
- hsa-miR-33b-3p
- hsa-miR-590-3p
- hsa-miR-1272
- hsa-miR-548g-3p
- hsa-miR-3134
- hsa-miR-1246
- hsa-miR-3065-3p
- hsa-miR-664a-3p
- hsa-miR-510-5p
- hsa-miR-4317
- hsa-miR-3180-3p
- hsa-miR-183-3p
- hsa-miR-1205
